GOBP_CELL_MATURATION
Mus musculus, MSigDB 2026.2.Mm, GO biological process

cell maturation

Exact source: GO:0048469

Members (257):
Efcab9, Wee2, Pth1r, Lcn6, Tmem249, Kdr, Ascl1, Rb1, Bsph2, Anks1, Gnaq, Tgfb1, Svs3a, Defb1, Gldn, Cftr, Ropn1, Dld, Septin4, Hes1, Cntnap2, Klf1, Brca2, Fance, Vsx1,
Zbtb7a, Mtor, Sox8, Hes5, Bfsp1, Semg1, Tssk3, Grb14, Pparg, Ccnb1, Srrm4, Catsperd, Irx5, Tdrkh, Runx1, Kcnb1, Il15, Cst5, Epas1, Slfn14, Myoc, Axl, Tdrd7, Bnc1, Plp1,
Rxra, Sptbn4, Hoxb13, Pebp1, Ntn4, Ctnnb1, Ercc2, Ptk2b, Esr2, Dlg2, Lgi4, Pgr, Heatr3, Cdc25b, Rfx3, Tfcp2l1, Pabpc1l, Gata2, L3mbtl3, Foxj1, Diaph3, Zmynd12, Bloodlinc, Ccl19, Bfsp2,
Pcsk4, Catspere2, Prkaca, Catsperz, Ank3, Trip13, Nox1, Lrrc7, Bcl11a, Btk, Cbfb, Abl2, Kcne1, Grip2, Nfasc, Tdrd1, Ngf, B4galt6, Sclt1, Tut7, Spg21, Epha8, Pmp22, Nr4a2, Lrrk2,
Cntn2, App, Slco6c1, Kcnma1, Hba-x, Hdac6, Tut4, Tusc2, Ropn1l, Neurog2, Opa1, Trim58, Kdm1a, Dmc1, Plcb1, Cebpa, Ppp2r1a, Npr2, Catsper2, Tmem79, Klf2, Dazl, Mir132, C3, Clec7a,
Kcnq3, Kcnip2, Fzd5, Mos, Sox18, Ret, Spink1, Rec8, Cdan1, Fbxo5, Ghrhr, Mir212, Calca, Tbx6, Ccr6, Nemp1, Catsperb, Adam7, Bhlha15, Map3k13, Pla2g3, Kcnq2, Spinkl, Sox10, Catsper3,
Rac2, Ednrb, Galnt3, Ccdc39, Gja1, Hif1a, Tdrd6, Akap5, Kctd9, Gsk3b, Smim45, Pld6, C2cd6, Nrxn1, Xbp1, Zar1l, Runx2, G6pd2, Plek2, Gba1, Ccl21a, Rab24, Nfix, Rac1, Fem1b,
Ythdf2, Angptl8, Shb, Tmigd1, Pou2f2, Gm15915, Rps6ka2, Foxo3, Fam20c, Il21, Tal1, Catsper4, Kif14, Ihh, Vegfa, Pla2g10, Ednra, Catsperg2, Pdgfb, Gata3, Tmem262, Tcp11, Actl6b, Pde3a, G6pdx,
Scarf1, Catsper1, Runx3, Cdkn1c, Fev, Mir133b, Farp2, Hoxa5, Zar1, Bap1, Gdf11, Id2, Fgfr1, Foxa1, P2rx5, Gpat4, Bsph1, Slc26a6, Aurka, Washc5, Rac3, Lhx6, Abhd2, Ren1, Tcp11x2,
C1ql1, Nrcam, Mecp2, B4galt5, Tdrd5, Slc22a14, Asb7, Washc1, Edn1, Sirt2, Six3, Ereg, Slc26a3, Bcl2, Nppc, Insl3, Rxfp2, Cspg4, Akr1b1, Adgrb3, Oosp2, Hemgn, Fbxo41, Ier3ip1, C1qa,
Rnd1, Cabyr, Iqcf1, Tmprss12, Rnase9, Lsm14b, Catspere1
